Set: MZT2B
Species: Homo sapiens
Database: Harmonizome dataset Pathway Commons Protein-Protein Interactions
Description: mitotic spindle organizing protein 2B.  (NCBI Entrez Gene Database, 80097)
Link: http://www.ncbi.nlm.nih.gov/gene/80097
Set type: interacting protein
Association: protein-protein associations from low-throughput or high-throughput protein-protein interaction data
Measurement: association by data aggregation

Genes (291):
ABL1, ACACA, ACTC1, ACTG1, ACTR1A, ADIPOR1, ADNP, AFAP1, AIFM1, AKAP8, ALYREF, ANAPC10, ANXA2, AP3B1, ARCN1, ARL1, ARL8B, ASF1A, ASH2L, ATP5MF, BACH1, BCAS2, BCL7C, BET1, C1orf35,
CAD, CALM1, CAMK2D, CAMSAP3, CAVIN1, CAVIN3, CBFB, CCDC59, CDC23, CDC37, CDC42, CDK2, CDK5RAP2, CDYL, CELF2, CEP55, CFL1, CHAF1A, CHCHD3, CKAP4, CLASP1, CNOT12, COA5, COL1A1, COX5B,
CPSF6, CSE1L, CSNK1A1, CSNK1D, CSNK1E, CTNND1, CTPS1, CUL2, CYC1, DAZAP1, DBR1, DDX17, DES, DNAJA1, DNAJA2, DNAJB11, DNAJB12, DNAJC9, DYNC1H1, DYNLL1, DYNLL2, ECSIT, EEF1G, EP400, EPM2AIP1,
ERBIN, ERC1, ESS2, ETV3, FHL2, FIP1L1, FIS1, FLNA, FLYWCH1, FN1, FOSL1, FOXP1, GANAB, GATAD2A, GCN1, GFAP, GIPC1, GNL3L, GSTP1, GTSE1, H1-3, HEY1, HIKESHI, HMGB1, HMMR,
HNRNPA1, HOXA9, HOXB9, HOXC8, HOXC9, HSP90AA1, HSPA1B, HSPB1, IER3IP1, IGF2BP3, IKBKE, IPO5, KLF16, LDHB, LENG1, LGALS1, LGALS3BP, LMNA, LSM14A, LSM2, MAP7D2, MARCKS, MARK2, MAX, MAZ,
MED30, MED8, MISP, MKI67, MRPL53, MSANTD4, MSX1, MYC, MYH10, MYL12A, MYL6, MZT2A, NABP2, NACA, NCOR1, NDUFAF3, NDUFS2, NEDD1, NEFM, NEXN, NONO, NRF1, NSUN2, NUP155, NUP50,
NUP93, OPA1, P3H1, PDCD6, PDCD7, PDLIM7, PHLDB2, PLS3, POLR2A, PPIL1, PRC1, PRICKLE3, PRMT1, PRPF19, PRPF31, PRPF6, PSMD2, PTBP3, QPCTL, RAB10, RAB1A, RAB23, RAB8B, RABAC1, RAC3,
RAE1, RAN, RARS1, RASAL2, RBFOX2, RBM39, RBMS2, RBPJ, RCBTB1, RCN1, RER1, RFC4, RIF1, RNF130, RNPC3, RPL11, RPL13, RPL30, RPL35A, RPL38, RPRD1A, RPS10, RPS11, RPS14, RPS19BP1,
RPS27, RPS27L, RPS28, RPS4X, RPS7, RUNX1, SACK1B, SACK1D, SACK1G, SACK1H, SDF2L1, SEC13, SEC16A, SEC23B, SEC24B, SEPTIN9, SERPINE1, SERPINH1, SETDB1, SF3B5, SH3BP4, SKA3, SMARCA5, SMARCB1, SMC4,
SMTN, SNAP29, SNRNP35, SNRPA, SNRPE, SNX22, SNX24, SNX3, SRI, SRP19, SRP9, SSBP1, SSR1, SSRP1, TAF15, TARDBP, TCF12, TERF2, TF, TFAM, TFCP2, THOC2, TIA1, TIMM44, TKT,
TMED10, TMOD3, TMPO, TNPO1, TNPO2, TNRC6C, TOPBP1, TP53, TRIM21, TRIM33, TRIP11, TSN, TUBA1A, TUBA1C, TUBA4A, TUBB, TUBG1, TUBG2, TUBGCP2, TUBGCP3, TUBGCP4, TUBGCP5, TUBGCP6, TXN, UBA52,
UBC, UNC45A, UPF1, UPF2, USP34, VAT1, WDR41, WDR48, XPO1, XPO5, YBX1, YIPF1, YKT6, ZMAT5, ZNF618, ZNF768
